GO term: phospholipase C-activating serotonin receptor signaling pathway
Species: Danio rerio
Database: Gene Ontology annotations
Description: A phospholipase C-activating receptor G protein-coupled receptor signaling pathway initiated by serotonin binding to its receptor on the surface of a target cell, and ending with the regulation of a downstream cellular process, e.g. transcription.
Identifier: GO:0007208
Parent terms: is a phospholipase C-activating G protein-coupled receptor signaling pathway; is a G protein-coupled serotonin receptor signaling pathway
Aspect: biological process
Evidence codes: IBA biological aspect of ancestor

Genes annotated directly (2):
- htr2cl2 (5-hydroxytryptamine (serotonin) receptor 2C, G protein-coupled-like 2): involved in, IBA
- htr2aa (5-hydroxytryptamine receptor 2Aa): involved in, IBA
